Organism: Homo sapiens
Source: Gene Ontology annotations
Aspect: biological process
Evidence codes: IEA electronic annotation

Genes annotated directly (1):
- ARF1 (ARF GTPase 1): involved in, IEA

GO term: mitotic cleavage furrow ingression
Advancement of the mitotic cleavage furrow from the outside of the cell inward towards the center of the cell. The cleavage furrow acts as a 'purse string' which draws tight to separate daughter cells during mitotic cytokinesis and partition the cytoplasm between the two daughter cells. The furrow ingresses until a cytoplasmic bridge is formed.
Identifier: GO:1990386
Parent terms: is a cleavage furrow ingression; is a mitotic cytokinetic process
